Structure: roof plate rhombomere region
Species: Danio rerio
Database: Alliance of Genome Resources curated wild-type expression
Identifier: ZFA:0001311
Parent terms: is a anatomical entity; is a portion of tissue; part of rhombomere; part of roof plate
Child terms with annotated genes: roof plate rhombomere 2 (1); roof plate rhombomere 6 (1); roof plate rhombomere 5 (1); roof plate rhombomere 3 (1); roof plate rhombomere 7 (1); roof plate rhombomere 4 (1); roof plate rhombomere 8 (1)
Aspect: zebrafish anatomy

Genes expressed here (2):
- wnt1 (wingless-type MMTV integration site family, member 1): (Segmentation:10-13 somites, RNA in situ) PMID:36341978; (Segmentation:20-25 somites, RNA in situ) PMID:16545988
- otx2b (orthodenticle homeobox 2b): (Pharyngula:Prim-5, RNA in situ) PMID:7893604; (Pharyngula:Prim-15, RNA in situ) PMID:7893604
